# GLMP (glycosylated lysosomal membrane protein)

Organism: Homo sapiens
Source: ChEA3 tissue library, prostate
Content: genes co-expressed with the factor in samples of this tissue

Co-expressed genes (300):
TMEM79, PBXIP1, C1orf56, ITM2C, UFC1, GLIPR2, WBP1, CD34, SLAMF8, ABHD14B, CAMK1, METTL25B, PRXL2A, CHRM1, GBA1, GSTT1, CPE, CTDSP1, PIGZ, TMEM150C, ACE, ALAD, GNG4, SLC66A3, ACKR1,
TESK2, MSMB, CREB3L4, PMF1, FUCA1, GMPPA, H2AJ, RETREG2, PAQR6, HS1BP3, PI4KB, ENPP6, NBL1, EPDR1, CH17-270A2.2, RP11-597G23.1, CD38, RDH11, RND2, LAPTM4A, ALDH4A1, SIDT2, YIPF3, PNKD, EMCN,
HGD, SNHG28, EFHD1, TSTD1, MAN2B2, RORC, GHDC, CPM, ADI1, ERLEC1, ITPKB, HAPLN2, SELENOP, CTSK, RP11-175B9.3, DPM3, KRTCAP2, BNIPL, TMEM121B, TSPAN1, SEMA4G, PEAR1, ARG2, GBA1LP, TMEM150A,
FMOD, GAREM2, SLC27A3, NIT1, ILDR1, AGBL5, LINGO4, NAAA, AOC1, AMT, TMEM214, DUSP23, MAGEH1, PIGH, CNPPD1, CYP27A1, CTSO, RP11-531F16.3, MPPE1, S100A4, YIPF1, POLR3GL, CRELD1, NIPAL3, PAGE4,
GJB1, PHYHD1, UPK3A, S100A13, RP11-362F19.2, GMFG, MINDY1, C1orf54, RP11-382D8.5, GALM, TCTA, SLC45A3, SH2D2A, SCNM1, PLD3, SLC40A1, SLAMF6, ZNF687, TMEM98, BCAM, KCNK3, PCP4, DENND4B, CRTC2, MPZ,
SPACA9, SLC17A5, LENEP, OST4, FCER1A, LIX1L, RNLS, SHE, CA14, FLT4, PRELP, PRDM8, PTPN7, TADA3, TBX19, SCCPDH, RAX2, HVCN1, SLC46A3, MROH7-TTC4, PGAP6, SLIRP-OT1, AZGP1, SLC35F6, TPP1,
MTFR1L, DMRTC1B, SSR2, RENBP, RP11-101O6.2, EFHB, AC005086.1, TTC31, SOD3, ELAPOR1, PRR27, ACP3, HLA-DPB1, MSANTD1, GMPR, TMEM50A, NLRP3, RNPEPL1, IL17RC, GNPTG, AIM2, RPS27, NEFH, HLA-DPA1, CYS1,
JTB, CFAP90, TSPAN2, TCEA3, PARM1, DHRS7, VEGFB, PPOX, VPS45, OAZ3, AGTRAP, XCR1, C1orf115, RNF212, MGST3, APCDD1, THBS3, SERPINB6, NELL1, DPT, SMIM14, HSD17B14, ATP8B2, WDR6, RUNX3,
FCER1G, TLR5, RAMP3, HLA-DRA, HAVCR2, RP11-759F5.1, RP11-346I3.2, CST3, EPHX2, VIPR1, ACTG2, NOTO, PRAM1, YY1AP1, SLAMF1, FAM78B, SNAPIN, TMCO4, RP11-561N12.6, PCYOX1, SMG5, TMEM204, CACNG4, VMA22, SELP,
CSF1R, KLK3, TIPE2, SMOC2, RP11-428G5.7, HNMT, NEU1, ANAPC16, LRRN4CL, TNFSF12, LGR6, C1orf226, HLA-DMA, SLC18A2, CD207, PYGO2, PRCP, CFI, RPL23AP21, THEM5, ARL6IP5, EIF2B4, SPARCL1, FCMR, CDC42SE1,
CLEC1A, HMGCL, ACTA2, HSPD1P6, GRM6, HCN3, CFAP45, YPEL5, POPDC2, AL365181.1, TMEM35A, PADI6, FBLN7, CD177, HECW2, MEF2D, SEMA6C, NUCB1, RFTN2, ARNT, FCRL3, UBE2L5, FBXO6, LRRN2, ATP1B4,
DYNC2LI1, LAX1, MTMR11, ARSD, ABHD14A, GTSF1, GORASP1, TMPRSS12, ITM2B, UBXN11, AL049794.1, MARCHF2, FOXI3, CCR1, ST8SIA6, AC011043.1, TDRD10, GPD1L, SLC35A1, AQP10, CCR5, RP11-603J24.7, ABCG2, ARPIN, GUSB
